# ANOPHTHALMIA AND PULMONARY HYPOPLASIA

Organism: Homo sapiens
Source: Enrichr library DisGeNET
Set type: genes associated with a disease
Resource: https://www.disgenet.org

Genes (21):
MIR223, F2RL1, GLS, EGFR, YY1, RBP4, KRAS, RARB, AFP, MIR107, BRCA2, TGFB1, GATA6, AHNAK2, TP53, KCNQ1OT1, STRA6, SMAD4, TSPO, ZG16B, CHRM3
